Relations of Homo sapiens GH1 in MSigDB transcription factor motif sets, through Pathway Commons

GH1 has its expression controlled by MAZ; POU1F1.